GOBP_TRNA_TRANSPORT
Mus musculus, MSigDB 2026.2.Mm, GO biological process

tRNA transport

Exact source: GO:0051031

Members (5):
- Ybx1 (Y box protein 1)
- Tomm20l (translocase of outer mitochondrial membrane 20-like)
- Xpot (exportin, tRNA (nuclear export receptor for tRNAs))
- Tomm20 (translocase of outer mitochondrial membrane 20)
- Ssb (small RNA binding exonuclease protection factor La)
